GO term: establishment or maintenance of actin cytoskeleton polarity
Species: Candida dubliniensis CD36
Database: Gene Ontology annotations
Description: Any cellular process that results in the specification, formation or maintenance of polarized actin-based cytoskeletal structures.
Identifier: GO:0030950
Parent terms: is a actin cytoskeleton organization; is a establishment or maintenance of cytoskeleton polarity
Aspect: biological process
Evidence codes: IEA electronic annotation

Genes annotated directly: acts upstream of or within, IEA (4):
CD36_32810 KIN2 RHO2 SLA2
